Gene list: negative regulation of reactive oxygen species biosynthetic process (GO:1903427)
Species: Danio rerio
Database: FishEnrichr library GO Biological Process GeneRIF Predicted zscore
Set type: genes predicted for the term from their co-expression with genes already linked to it

Genes (65):
- abcc4 (ATP binding cassette subfamily C member 4 (PEL blood group))
- agt (angiotensinogen)
- aldh1l1 (aldehyde dehydrogenase 1 family, member L1)
- aldh7a1 (aldehyde dehydrogenase 7 family, member A1)
- angptl3 (angiopoietin like 3)
- apoa4b.1 (apolipoprotein A4 b, tandem duplicate 1)
- apoba (apolipoprotein Ba)
- ar (androgen receptor)
- cdo1 (cysteine dioxygenase, type I)
- cldn15lb (claudin 15-like b)
- clrn1 (clarin 1)
- cyp1a (cytochrome P450, family 1, subfamily A)
- cyp27b1 (cytochrome P450 family 27 subfamily B member 1)
- cyp3a65 (cytochrome P450, family 3, subfamily A, polypeptide 65)
- dio1 (iodothyronine deiodinase 1)
- dio2 (iodothyronine deiodinase 2)
- eepd1 (endonuclease/exonuclease/phosphatase family domain containing 1)
- elovl2 (ELOVL fatty acid elongase 2)
- esr2a (estrogen receptor 2a)
- esr2b (estrogen receptor 2b)
- ezra (ezrin a)
- f10 (coagulation factor X)
- fgf19 (fibroblast growth factor 19)
- fn1b (fibronectin 1b)
- foxa2 (forkhead box A2)
- furina (furin, paired basic amino acid cleaving enzyme a)
- gcgra (glucagon receptor a)
- gpx4a (glutathione peroxidase 4a)
- hamp (hepcidin antimicrobial peptide)
- hnf1ba (HNF1 homeobox Ba)
- hsd17b4 (hydroxysteroid 17-beta dehydrogenase 4)
- ifih1 (interferon induced with helicase C domain 1)
- igf1 (insulin like growth factor 1)
- igf2b (insulin like growth factor 2b)
- igfbp1a (insulin like growth factor binding protein 1a)
- igfbp2a (insulin like growth factor binding protein 2a)
- ihha (Indian hedgehog signaling molecule a)
- ildr1b (immunoglobulin like domain containing receptor 1b)
- kcng4b (potassium voltage-gated channel modifier subfamily G member 4b)
- klf9 (KLF transcription factor 9)
- leg1.1 (liver-enriched gene 1, tandem duplicate 1)
- leg1.2 (liver-enriched gene 1, tandem duplicate 2)
- met (MET proto-oncogene, receptor tyrosine kinase)
- myo1b (myosin IB)
- onecutl (one cut domain, family member, like)
- optn (optineurin)
- osbpl2b (oxysterol binding protein-like 2b)
- osr2 (odd-skipped related transciption factor 2)
- pgk1 (phosphoglycerate kinase 1)
- pgrmc1 (progesterone receptor membrane component 1)
- pllp (plasmolipin)
- rbp4 (retinol binding protein 4, plasma)
- rhoua (ras homolog family member Ua)
- sdc2 (syndecan 2)
- shbg (sex hormone-binding globulin)
- sigirr (single immunoglobulin and toll-interleukin 1 receptor (TIR) domain)
- slc16a7 (solute carrier family 16 member 7)
- slc26a2 (solute carrier family 26 member 2)
- slco1d1 (solute carrier organic anion transporter family, member 1D1)
- sod1 (superoxide dismutase 1, soluble)
- tfa (transferrin-a)
- tfr2 (transferrin receptor 2)
- tm4sf4 (transmembrane 4 L six family member 4)
- tm4sf5 (transmembrane 4 L six family member 5)
- tmem234 (transmembrane protein 234)
